GO term: positive regulation of cell size
Species: Mus musculus
Database: Gene Ontology annotations
Description: Any process that increases cell size.
Identifier: GO:0045793
Synonyms: up regulation of cell size; up-regulation of cell size; upregulation of cell size
Parent terms: is a regulation of cell size
Aspect: biological process
Evidence codes: IBA biological aspect of ancestor; IDA direct assay; IEA electronic annotation; IMP mutant phenotype; ISO sequence orthology

Genes annotated directly (7):
- Edn1 (endothelin 1): involved in, IEA; ISO
- Ret (ret proto-oncogene): acts upstream of or within, IMP (occurs in dorsal root ganglion) PMID:17553423
- Akt3 (Akt serine/threonine kinase 3): acts upstream of or within, IMP PMID:15713641
- Rb1cc1 (RB1-inducible coiled-coil 1): acts upstream of or within, IMP (occurs in liver) PMID:17015619; IMP (occurs in heart ventricle) PMID:17015619
- Trp73 (transformation related protein 73): acts upstream of or within, IMP PMID:12427836; IMP PMID:15483136
- Ahr (aryl-hydrocarbon receptor): involved in, IMP PMID:10973493
- Prr16 (proline rich 16): involved in, IDA PMID:24656129; IBA; IEA; ISO

Genes annotated directly: involved in, ISO (11):
Atp7a, Cdk4, Ep300, Hsp90ab1, Mitf, Ogt, Opcml, Plcg1, Rapgef3, Smarca4, Src

Genes annotated directly: involved in, ISO; IEA (5):
- Hsp90aa1 (heat shock protein 90, alpha (cytosolic), class A member 1)
- Kdm6a (lysine (K)-specific demethylase 6A)
- Map3k7 (mitogen-activated protein kinase kinase kinase 7)
- Prkd1 (protein kinase D1)
- Slc26a5 (solute carrier family 26, member 5)
